Organism: Rattus norvegicus
Source: Gene Ontology annotations
Aspect: molecular function
Evidence codes: IDA direct assay; IEA electronic annotation; ISO sequence orthology; ISS sequence or structural similarity

Genes annotated directly (6):
- Slc2a8 (solute carrier family 2 member 8): enables, IDA PMID:23396969; IEA; ISO
- Slc2a3 (solute carrier family 2 member 3): enables, IDA PMID:18668520; IEA; ISO
- Slc2a2 (solute carrier family 2 member 2): enables, IDA PMID:18668520; ISO
- Slc2a1 (solute carrier family 2 member 1): enables, IDA PMID:18668520; IEA; ISO
- Slc2a10 (solute carrier family 2 member 10): enables, IEA; ISO
- Slc23a1 (solute carrier family 23 member 1): enables, ISS; ISO

GO term: dehydroascorbic acid transmembrane transporter activity
Enables the transfer of dehydroascorbate, 5-(1,2-dihydroxyethyl)furan-2,3,4(5H)-trione, from one side of a membrane to the other.
Identifier: GO:0033300
Synonyms: dehydroascorbate transporter activity
Parent terms: is a vitamin transmembrane transporter activity
